# norsolorinate anthrone synthase activity

Organism: Aspergillus nidulans FGSC A4
Source: Gene Ontology annotations
Aspect: molecular function
Evidence codes: IEA electronic annotation; ISS sequence or structural similarity

Catalysis of the reaction: 7 malonyl-CoA + 5 H+ + a hexanoyl-[acyl-carrier-protein] = norsolorinate anthrone + 7 coenzyme A + 7 carbon dioxide + 2 H2O + a holo-[acyl-carrier protein].

Genes annotated directly (1):
- stcA: enables, IEA; ISS

Identifier: GO:0102973
Synonyms: norsolorinic acid synthase
Parent terms: is a acyltransferase activity, transferring groups other than amino-acyl groups
